Organism: Homo sapiens
Source: miEAA, GO Annotations indirect mature

microRNAs (14):
- hsa-miR-660-3p
- hsa-miR-5196-3p
- hsa-miR-5193
- hsa-miR-3124-3p
- hsa-miR-3692-3p
- hsa-miR-6894-3p
- hsa-miR-4763-5p
- hsa-miR-1322
- hsa-miR-877-3p
- hsa-miR-4643
- hsa-miR-6881-3p
- hsa-miR-8485
- hsa-miR-130b-5p
- hsa-miR-18a-3p

microRNA set: carbohydrate response element binding (GO:0035538)
